# ANGPT4

Organism: Homo sapiens
Source: Harmonizome dataset Pathway Commons Protein-Protein Interactions
Set type: interacting protein
Association: protein-protein associations from low-throughput or high-throughput protein-protein interaction data
Measurement: association by data aggregation

angiopoietin 4. Angiopoietins are proteins with important roles in vascular development and angiogenesis. All angiopoietins bind with similar affinity to an endothelial cell-specific tyrosine-protein kinase receptor. The mechanism by which they contribute to angiogenesis is thought to involve regulation of endothelial cell interactions with supporting perivascular cells. The protein encoded by this gene functions as an agonist and is an angiopoietin. [provided by RefSeq, Jul 2008] (NCBI Entrez Gene Database, 51378)

Genes (18):
BMX, CRK, DOK2, FES, FN1, MAPK14, MAPK8, MMP2, NCK1, NFKB1, PIK3CA, PIK3R1, PLD2, PLG, RASA1, RELA, TEK, TIE1

Link: http://www.ncbi.nlm.nih.gov/gene/51378
